Relations of Homo sapiens CLCN5 in MSigDB transcription factor motif sets, through Pathway Commons

CLCN5 has its expression controlled by ATF3; FOXO4; GATA1; HLF; HNF4A; JUN; LEF1; MAFG; NF1; NFE2; NFE2L1; NFIL3; PPARA; SREBF1; ZEB1.